Organism: Homo sapiens
Source: Enrichr library GWAS Catalog 2025
Set type: genes mapped to variants associated with a trait
Resource: https://www.ebi.ac.uk/gwas

Genes (95):
RHPN2, GMDS, MAP2K6, FBLN5, TYR, GSX2, GADD45A, NR2F2, DAAM1, SUFU, CLDN1, PLEKHG3, CYP26A1, ARHGEF10, LTBP1, LEKR1, TUT7, KAT2B, TGFBR3, ALX3, TMEM119, ABI3BP, VANGL1, ARHGAP21, HSF2,
NPLOC4, MARK3, SALL1, ADAMTS14, VCAN, LRRIQ1, FST, RSPO3, BMP4, MSC, FOXI3, EFNA3, RARB, F5, CDC42BPA, TSPAN11, PAX8, PBLD, MARCHF3, COL13A1, PSCA, CDH2, LRCH1, CARD10, LIMCH1,
CHEK2, NAV3, KIF6, SELP, PRSS56, NCKAP5, DCAF4L2, LRP2, FOXP1, CADPS, SIX3, BMP3, ELP4, CENPW, PTCH1, FILIP1L, ADGRL2, TANC2, STRA6, PKIA, TSPAN9, SIX1, FAM241A, SESTD1, DHRS7,
BCAS3, RAPGEF1, CYRIA, PDZD2, MACF1, ATOH7, ATOH8, PRDM16, KCNQ5, NAV1, CDC7, UBE2L3, ZNF385D, ADAMTSL3, ANKRD55, MYEOV, WNT7B, RBFOX1, DCDC1, TMTC2

Set: OPTIC DISC SIZE
